Compound: PD230647
Species: Homo sapiens
Database: Probes & Drugs

Targets (5):
- KMT2A (lysine methyltransferase 2A): biochemical pActivity 4.1
- LMNA (lamin A/C): biochemical pActivity 4.65
- MAPK1 (mitogen-activated protein kinase 1): biochemical pActivity 6.05
- MEN1 (menin 1): biochemical pActivity 4.85
- RORC (RAR related orphan receptor C): biochemical pActivity 5.25
